Organism: Nakaseomyces glabratus CBS 138
Source: Gene Ontology annotations
Aspect: biological process
Evidence codes: IEA electronic annotation

Genes annotated directly (2):
- DCW1 (putative mannan endo-1,6-alpha-mannosidase): acts upstream of or within, IEA
- CAGL0M05049g: acts upstream of or within, IEA

Further genes annotated to more specific terms (13):
- GND1 (phosphogluconate dehydrogenase (decarboxylating) GND1)
- CAGL0K01705g
- CAGL0L11374g
- FBA1 (fructose-bisphosphate aldolase FBA1)
- CAGL0K11297g
- GLK1
- CAGL0E05610g
- SNF1 (AMP-activated serine/threonine-protein kinase catalytic subunit SNF1)
- PGI1 (glucose-6-phosphate isomerase)
- TPI1 (triose-phosphate isomerase TPI1)
- CAGL0I05698g
- NTH1
- ATH1 (alpha,alpha-trehalase ATH1)

GO term: carbohydrate catabolic process
The chemical reactions and pathways resulting in the breakdown of carbohydrates, any of a group of organic compounds based of the general formula Cx(H2O)y.
Identifier: GO:0016052
Synonyms: carbohydrate breakdown; carbohydrate catabolism; carbohydrate degradation; catabolic carbohydrate metabolic process; catabolic carbohydrate metabolism
Parent terms: is a carbohydrate metabolic process; is a catabolic process
Child terms with annotated genes: glycolytic process (9); oligosaccharide catabolic process (3); alditol catabolic process (1); monosaccharide catabolic process (2)
